Antigen Processing and Presentation of Endogenous Peptide Antigen via MHC Class Ib (GO:0002476)
Homo sapiens, Enrichr library GO Biological Process 2026

Set type: genes annotated to a Gene Ontology biological process
Resource: http://www.geneontology.org/

Genes (14):
- RAET1L (retinoic acid early transcript 1L)
- RAET1E (retinoic acid early transcript 1E)
- HLA-G (major histocompatibility complex, class I, G)
- ULBP3 (UL16 binding protein 3)
- HLA-C (major histocompatibility complex, class I, C)
- ULBP1 (UL16 binding protein 1)
- ULBP2 (UL16 binding protein 2)
- HLA-B (major histocompatibility complex, class I, B)
- AZGP1 (alpha-2-glycoprotein 1, zinc-binding)
- HFE (homeostatic iron regulator)
- HLA-F (major histocompatibility complex, class I, F)
- HLA-A (major histocompatibility complex, class I, A)
- RAET1G (retinoic acid early transcript 1G)
- HLA-E (major histocompatibility complex, class I, E)
